# Brachyphalangy, Polydactyly, and Tibial Aplasia/Hypoplasia

Organism: Homo sapiens
Source: Rat Genome Database disease ontology annotations
Evidence codes: IAGP association of genotype and phenotype

Genes annotated directly (1):
- HMGB1 (high mobility group box 1): IAGP from ClinVar PMID:25741868

Identifier: DOID:9006444
Synonyms: Brachyphalangy, polydactyly and absent tibiae
Parent terms: is a polydactyly; is a Congenital Foot Deformities; is a Craniofacial Abnormalities
